Organism: Homo sapiens
Source: Harmonizome dataset HMDB Metabolites of Enzymes
Set type: metabolite
Association: protein-metabolite associations by manual literature curation
Measurement: association by literature curation

Genes (42):
ATP8B2, PLD4, ATP8B4, PLA2G1B, PLSCR1, PLD2, ABHD4, PLA2G2F, ATP8B1, ATP10D, PLD3, PLA2G10, PLSCR5, PLD1, PEMT, PLTP, PLSCR4, PLSCR2, PLA2G12B, ATP11C, PLSCR3, ATP10A, ATP8A2, ATP9A, PISD,
NAPEPLD, PLA2G4B, PEBP1, ATP11A, PEBP4, CEPT1, PLA2G4A, ATP10B, ATP8B3, ATP11B, SELENOI, PLA2G2E, PLA2G5, ATP8A1, PLA2G6, PLA2G2D, PLA2G3

Set: PE(22:6(4Z,7Z,10Z,13Z,16Z,19Z)/22:2(13Z,16Z))
Link: http://www.hmdb.ca/metabolites/HMDB09701
